Regulation of D-glucose Transmembrane Transport (GO:0010827)
Homo sapiens, Enrichr library GO Biological Process 2026

Set type: genes annotated to a Gene Ontology biological process
Resource: http://www.geneontology.org/

Genes (21):
- APPL1 (adaptor protein, phosphotyrosine interacting with PH domain and leucine zipper 1)
- OCLN (occludin)
- ZDHHC7 (zDHHC palmitoyltransferase 7)
- C3 (complement C3)
- C2CD5 (C2 calcium dependent domain containing 5)
- C1QTNF12 (C1q and TNF related 12)
- DDI2 (DDI proteasomal shuttling factor 2)
- PRKAG2 (protein kinase AMP-activated non-catalytic subunit gamma 2)
- RTN2 (reticulon 2)
- CTNND1 (catenin delta 1)
- FFAR4 (free fatty acid receptor 4)
- PRKCB (protein kinase C beta)
- PTPRM (protein tyrosine phosphatase receptor type M)
- TRIB3 (tribbles pseudokinase 3)
- PLA2G1B (phospholipase A2 group IB)
- GH1 (growth hormone 1)
- NR4A3 (nuclear receptor subfamily 4 group A member 3)
- CLIP3 (CAP-Gly domain containing linker protein 3)
- INPP5K (inositol polyphosphate-5-phosphatase K)
- IL1B (interleukin 1 beta)
- BRAF (B-Raf proto-oncogene, serine/threonine kinase)
